# core promoter sequence-specific DNA binding (GO:0001046)

Organism: Drosophila melanogaster
Source: FlyEnrichr library GO Molecular Function 2018
Set type: genes annotated to a Gene Ontology molecular function

Genes (11):
Brf, CG1620, ewg, M1BP, MTA1-like, ova, TAF1B, Tbp, Trf, Trf2, Wbp2
